# Natural Killer T-Cell Roles in Diabetes Mellitus Type 1

Organism: Homo sapiens
Source: Enrichr library Elsevier Pathway Collection
Set type: genes taking part in a curated pathway
Resource: http://www.transgene.ru/disease-pathways/

Genes (65):
AKT1 BCL10 CARD11 CD1D CD247 CD28 CD3D CD3E CD3G CD4 CD40LG CD69 CD80 CD86 CHD4 CTLA4 FCER1G GRB2 HDAC2 ICOS IFNA1 IFNB1 IFNG IL10 IL2
IL2RA IL2RB IL2RG IL4 ITPR1 JAK1 JAK3 JUN LAT LCK MALT1 MAP2K1 MAP2K2 MAP2K7 MAP3K14 MAP3K7 MAP3K8 MAPK1 MAPK14 MAPK3 MAPK9 NFKBIA PDCD1 PDPK1 PLCG1
PRKCQ PTPN6 PTPRC RAF1 SHC1 SOS1 STAT5A TGFB1 TNFRSF4 TNFSF4 TRAF6 TRAV24 TRBV11-1 ZAP70 ZBTB16
